ZNF558 (zinc finger protein 558)
Homo sapiens, ChEA3 tissue library, retina

Content: genes co-expressed with the factor in samples of this tissue

Co-expressed genes (300):
ZNF397, ZNF266, ZNF559, CARD8, DPY19L3, RPAIN, ZNF528, ZNF224, MSL1, ZNF154, NCBP3, PARP6, MBTD1, ARMCX4, ZNF334, ZNF711, CEP95, ARK2C, RRN3P1, ZNF776, LUC7L3, ZMAT1, ZNF133, TM2D3, ZIC3,
YPEL1, ZNF417, DDX17, ZNF532, ZNF551, CBFA2T2, OGT, TTLL9, ZNF738, NEXMIF, INTS6L, L3MBTL1, PAXBP1, WSB1, LUC7L, PCDH19, ZNF419, PIK3C3, ZNF559-ZNF177, NXF2B, SRSF5, ZIK1, DNMT3B, GOLGA6L9, RAB11FIP1P1,
SETD6, WASH5P, MTMR4, OSGEP, IPO5P1, ZNF160, TMEM170A, SMARCE1, ZNF83, ASXL3, RBM39, BNIP3P9, RIBC2, SLC7A3, NPIPA1, ZNF587, CDH20, TCP11X2, RBM5, ZNF550, SMAD4, WDR19, RP11-437B10.1, STX16-NPEPL1, THOC1,
HERC2P9, ZCCHC18, CASC3, ZNF211, ARPIN, LRRC37B, RP5-981L23.2, DNAAF9, NXF4, ZNF337, ZNF627, POGZ, LRRC28, FAM227A, OLIG2, KIAA0753, LINC02210, SMIM17, SRSF6, ADAMTS18, RBM25, ZNF778, CBLN2, ZNF529, ZNF846,
GPR173, CLK1, USP43, HNRNPA1, ZKSCAN2, SPIN3, NUDT11, ZNF285, ZNF649, ZNF439, POLI, CCP110, MED28, DACH2, ZNF227, NCAN, STARD9, ZNF606, HUNK, TP53BP1, ZNF182, SRSF11, SS18L1, PAFAH1B1, MTCL2,
ZNF781, ZNF841, ZNF343, NOVA2, GABPB1, SETD4, ZNF382, ELP2, SOCS7, MUM1, MAGEE2, RBMX, TMEM121B, RGL4, C21orf91, SYNRG, MEX3A, RRP7BP, TARDBP, TTC3, HNRNPA2B1, MPHOSPH8, ZNF767P, ZNF112, METTL16,
ZNF8, ZNF737, MSI2, HNRNPA3, ZNF833P, DMTF1, NBPF12, CDK5RAP3, ZNF234, ZNF43, LMBR1L, VASH2, RAB2B, SEZ6L, ZNF45, TEX14BP, RP11-266L9.6, CECR2, ZNF708, RALGAPA2, ZNF135, PNISR, PNN, UBXN7, KIAA0408,
SPRY3, TMSB15A, ZSCAN29, DDX39B, ZNF605, SUGP2, CH17-258A22.4, FAR2P2, ARGLU1, NSUN5P1, BRD7, PRPF3, ZNF207, DZANK1, GDPD2, RFX7, ZNF320, ZNF567, ZFP30, DRP2, ICE2, STMN1, HMGB3, CTPS2, SEPTIN3,
FNBP1L, NHS, CRYZL1, OFD1, MTCYBP21, MKS1, ZNF300, CTC-360J11.4, GTF2IP1, ZCCHC12, KLHL14, ZNF431, DLG3, NINL, NREP, DET1, NES, SETD5, CBX1, RNPC3, CD24, PREX1, ABCD4, TRA2A, DCTN5,
RBM17, MAGEA8, TTC14, PLCXD1, LTN1, NOL4, ULK2, ZNF146, WDR48, CELF1, ZNF235, TEKT1, ZNF682, RIMKLB, ZNF599, ZNF134, PLCG1, ZNF594, ZNF286A, PLP1, DCAF7, ERVK3-1, KIAA1755, HERC2P2, INSM1,
TMTC2, MTND6P21, ZNF610, KLHL7, ZNF521, KDM3A, HNRNPDL, CTC-325H20.7, ATAT1, ZNF117, ZNF329, H1-0, FNBP4, RUFY2, AP000347.2, RP1-20N2.7, VANGL2, ZFP90, CTD-2542C24.3, ZNF461, TIA1, PHC1, RBL2, C17orf75, ZNF100,
PAK1, ZNF253, MYEF2, GNG2, SENP7, LY6G5B, ZNF763, UBXN2B, ZNF664, SCML2P2, MAT2A, RP11-242D8.2, RBM41, PKNOX1, ZNF260, RBM6, RPL22, PEG3, RSRC2, PPM1D, MOB3B, IFT20, ZNF785, HMGN2P15, ZNF69
